Organism: Homo sapiens
Source: TransmiR v3, ChIP-seq

Level 1: binding at a predicted promoter (44):
hsa-mir-4671, hsa-mir-4486, hsa-mir-508, hsa-mir-8076, hsa-mir-7976, hsa-mir-1179, hsa-mir-3613, hsa-mir-503, hsa-mir-8083, hsa-mir-1843, hsa-mir-4660, hsa-mir-640, hsa-mir-30a, hsa-mir-8089, hsa-mir-4687, hsa-mir-30d, hsa-mir-9-3, hsa-mir-7978, hsa-mir-4746, hsa-mir-12136, hsa-mir-4804, hsa-mir-15a, hsa-mir-6857, hsa-mir-8065, hsa-mir-3648-2,
hsa-mir-3921, hsa-mir-564, hsa-mir-3622a, hsa-mir-2276, hsa-mir-128-1, hsa-mir-6825, hsa-mir-3143, hsa-mir-3185, hsa-mir-7-2, hsa-mir-3917, hsa-mir-30b, hsa-mir-16-1, hsa-mir-339, hsa-mir-424, hsa-mir-4747, hsa-mir-1183, hsa-mir-1244-1, hsa-mir-10396a, hsa-mir-3155a

Level 2: binding at a promoter supported by high-throughput data (70):
- hsa-mir-597
- hsa-mir-5582
- hsa-mir-588
- hsa-mir-6816
- hsa-mir-1306
- hsa-mir-3940
- hsa-mir-3654
- hsa-mir-6515
- hsa-mir-301a
- hsa-mir-548d-1
- hsa-mir-942
- hsa-mir-298
- hsa-mir-5688
- hsa-mir-3610
- hsa-mir-3165
- hsa-mir-548bb
- hsa-mir-5003
- hsa-mir-4659a
- hsa-mir-4452
- hsa-mir-130b
- hsa-mir-548l
- hsa-mir-3618
- hsa-mir-6747
- hsa-mir-1469
- hsa-mir-3163
- hsa-mir-3916
- hsa-mir-6778
- hsa-mir-301b
- hsa-mir-548u
- hsa-mir-6133
- hsa-mir-101-2
- hsa-mir-25
- hsa-mir-1178
- hsa-mir-6889
- hsa-mir-16-2
- hsa-mir-3652
- hsa-mir-6729
- hsa-mir-454
- hsa-mir-6768
- hsa-mir-4517
- hsa-mir-32
- hsa-mir-3122
- hsa-mir-6742
- hsa-mir-15b
- hsa-mir-4258
- hsa-mir-296
- hsa-mir-106b
- hsa-mir-3153
- hsa-mir-6839
- hsa-mir-93
- hsa-mir-6893
- hsa-mir-613
- hsa-mir-5690
- hsa-mir-6786
- hsa-mir-5695
- hsa-mir-6767
- hsa-mir-8055
- hsa-mir-3939
- hsa-mir-636
- hsa-mir-6733
- hsa-mir-6783
- hsa-mir-4672
- hsa-mir-611
- hsa-mir-1266
- hsa-mir-6739
- hsa-mir-924
- hsa-mir-4485
- hsa-mir-3138
- hsa-mir-609
- hsa-mir-5583-2

Transcription factor: RBL2 (RB transcriptional corepressor like 2)
